Gene list: MP_DECREASED_KERATOHYALIN_GRANULE_SIZE
Species: Mus musculus
Database: MSigDB 2026.2.Mm, Mammalian Phenotype Ontology
Description: reduced size of the irregularly shaped basophilic granules in the cells of the stratum granulosum of the epidermis that may play a role in keratinization and barrier function
Exact source: MP:0009607

Members (6):
Dmkn Nin Nipal4 Pnpla1 Slc27a4 Zfp750
